U-87-MG
Homo sapiens, Harmonizome dataset GDSC Cell Line Gene Expression Profiles

Human, Caucasian, brain, glioblastoma-astrocytoma cell line Morphology: epithelial-like; Species: human, Caucasian female 44 years old; Tissue: brain; Tumor: glioblastoma-astrocytoma. (BRENDA Tissue and Enzyme Source Ontology, BTO_0002036)

Set type: cell line
Association: gene-cell line associations by differential expression of gene across cell lines
Measurement: gene expression by microarray

High expression (218):
HAS1, ADCY8, MTHFD2L, MMP3, TRIM52, CSF3, NMB, IFT20, BBS7, IER3IP1, ATP13A3, CIAO2B, RPL23AP7, GOSR2, RHD, TMPRSS15, CD82, RHCE, FIG4, AZI2, NRP2, RIPK2, UFL1, EBF2, ITGBL1,
GFPT2, LRRC15, SEC24D, FAM120C, PI3, PAMR1, CRHBP, PNRC1, COL10A1, RRAGA, POFUT2, EVC, BDKRB1, ANAPC10, GOLT1B, DNAJC24, PPIF, RRAD, PSMA5, DLGAP4, TMEM38B, NDEL1, ACVR1, ITPR1, ALOXE3,
HEBP1, NRBF2, BNIP1, AQP9, DYRK3, ING2, IL36RN, HILPDA, GEM, LRRC8E, MYOZ2, ZNF222, PIGL, RORA, MYL1, NUMB, MTMR4, STX12, CLDN14, GOLGA5, PTPRN, CPN2, COPS2, SLC30A5, DRC9,
ST3GAL1, SIGLEC15, SLC25A37, ASB1, IL1RN, ZNF385D, TNIP3, CDK7, PTEN, ZNF230, POLR2C, LARP6, UFM1, NT5E, RABGEF1, ITGAX, DEFA5, MVD, AKAP3, DAZL, NPRL2, UTP6, LRIG1, CNGA3, PALMD,
NRIP3, IL11, ABI3BP, ARL1, IL15, SAP30L, BTAF1, CD68, CDH13, APOH, MCTP2, KRT33B, MBD5, CABP1, AGPAT4, DERL1, DTWD1, ADGRE1, P4HA2, ANKRA2, PSMD8, WIPI1, CA9, COG5, KDELR3,
RRAS, ADAMTS5, YIPF5, LEPR, DNASE1L1, GCC1, HSD11B1, RGS3, PLTP, GPN1, WTAP, SOD2, ZC3H12A, LAMTOR5, DIS3, IL1B, POLI, LRRFIP2, TMEM158, SEC24A, STAM2, C3AR1, DAPK3, DNAJB5, KCNAB1,
TM9SF4, INSIG1, TRIM23, TREM1, AGTR1, SPAG4, TMED3, POPDC3, ENTPD4, SGCG, JAM2, SEC13, NPC1, PTPRN2, SEC22B, TOLLIP, CTSK, PDPN, MRPL17, PTGS2, PCLO, ABCC9, GLRX, EPOR, CAMLG,
WDR55, MSMO1, LRRC49, CGRRF1, LIMS1, CSNK1E, ZBTB11, BET1L, GOLGA4, BCAS2, CLK3, AP1S1, POT1, MKRN2, MAGEH1, PTENP1, MMP2, IL1A, HS3ST3A1, LRP1, EML1, YIPF2, PAQR3, TVP23B, SERPINE1,
LIF, BTG3, ZNF432, OXSM, HSPA13, DGUOK, VCPIP1, CSGALNACT2, BET1, SH3BGR, ATP2B1, HEMK1, TOM1, UNC50, RINT1, PELO, CXCL2, PINK1

Low expression (471):
MTMR1, NCOA2, TBCC, ADAMTS20, GINS4, ZNF140, OSGEP, DHX9, HNRNPU, GRM7, ELAC1, HMGB1, CHD8, SMC1A, ADAR, H1-4, BPHL, AGPAT2, MTF2, POLA1, SCUBE3, SF3B4, KDM3B, NSUN5, ATP5MG,
NOP56, PATZ1, HELLS, ACTB, IKZF1, CHMP6, NEMF, ARFGAP2, PRRC2A, RAB11FIP1, H2AX, ABT1, BICRA, TOR1AIP2, POLR3B, AGO1, STX6, NEUROG2, HNRNPM, HNRNPAB, ITPA, NASP, LEFTY2, DHX16, TIMELESS,
SNRNP70, H3-3A, SPCS2, RNF31, GTF2H4, RTEL1, STK38, FXN, PLEKHJ1, PLG, KLRC4, GALNT4, ALDH5A1, COL18A1, SRSF3, TARDBP, INTS7, ATP8A2, CDC73, HOXA7, SIM2, ARHGEF4, VPS16, FOCAD, RNF115,
PLEKHG3, CACNA2D1, RNF8, HNRNPR, OAS3, RPS10, HNRNPA2B1, SMG5, PCDH12, ALG8, CACNA1G, NUDT3, CYTH2, NHLRC2, NRL, RPS18, CCT3, ZNF484, PARP1, MYH10, ASB4, NAA40, MRPL28, HYAL3, DCPS,
UBE2N, SUPT16H, RLN1, PMF1, GRIK2, SHMT1, MAP6D1, LPL, TIMM8B, EZR, ARMC8, LBR, SNRPF, TGIF2, TSPOAP1, SEPHS1, PRB4, ZNF225, TMPO, DCAF11, HNRNPA1, ASMT, ICMT, GCDH, KIAA0586,
BRCA1, CDC7, AQP5, GYG2, YWHAB, MYBL2, ROGDI, EWSR1, GABRA5, HNRNPK, LYVE1, FGFR3, PSME3, VPS52, LZTS1, PTPRS, COL4A3, BTC, NCAPD3, GVINP1, CENPB, VENTX, SET, MMP15, SURF2,
KCNK5, EXD2, CLN6, CS, FAF1, CRX, INTS9, CEP295, ZNF43, KLHL20, FKBP1A, IL12RB1, POLE, SNX10, ZNF75D, SNTG1, GLYR1, ECHDC2, NSUN7, IDH3B, SLC29A2, TAF11, RAPSN, SLC5A1, GUCA1B,
CREBBP, HP, FRAT1, C8G, HMHB1, NONO, GINS2, TELO2, WIF1, EEF1A1, KRR1, GMNN, ENSA, MMP20, HOXA10, DGKB, CYP39A1, RPS6KA4, FKBP3, PPP2R1B, MCM3, DGCR8, SLC9A3, NFATC1, NPAT,
ATF7IP2, PLIN2, NTRK2, ITGAL, CDKN2C, PSPH, ZNF468, RPS11, NSUN5P2, MARK2, DNAJC17, PLN, MRPS10, SNRNP35, SYNPO2L, TEX15, BCOR, STX17, ACTG1, YTHDF2, HMGN3, PABPN1, LRRC8D, FLRT1, RAB40B,
AASDHPPT, NMUR1, SCGB2A2, GPR68, HNRNPC, PWWP2A, MCM5, HMBS, KCND3, ZFP30, RASSF2, GSC2, MTAP, CTSH, PRRC2C, IFNB1, PIH1D1, FN3KRP, PDE9A, BCL7C, CKM, RPS2, SPTB, TGFBRAP1, TLX3,
CEP162, CASP2, H2AZ2, CLCA1, CDC6, SMARCD2, ZSCAN31, RPL5, NDUFS6, RBM14, ZNF669, SMG7, PPM1B, G3BP1, POLQ, SPP2, PPBPP2, ATP2A2, PXMP2, ZNF354A, PCNA, CD1E, POGK, TM4SF20, KIDINS220,
TOR1AIP1, GRIK1, MRS2, CRISPLD2, GINS1, NUP210, SEPTIN6, CPA1, ECEL1, FTSJ3, UBTF, KCNF1, DTL, MPPED1, MED12, SIK2, TAOK2, RBM8A, PPCS, ICAM2, MCM4, GTF3C1, LRCH3, MICU2, MYRIP,
KIF4A, DIAPH1, ANXA3, SETMAR, ALG6, CACYBP, TPH1, ZNF529, AKAP1, ROPN1B, SLC26A1, HPGD, ZWINT, TMEM177, BCL2L11, SPOCK3, ZSCAN18, POU2F1, APOA2, NKIRAS2, CTDSP1, CNP, RYR3, APEX1, BAZ2B,
KREMEN2, GRM1, OR10H1, PRKCZ, RPL37, CMTR1, ADD2, NUMA1, MRPS11, IPO9, CALM2, PRRC2B, ITIH4, DAAM2, H3C3, NSD1, LOC650293, FGF22, APBA2, ALDH9A1, ZCCHC8, FLI1, ZNF268, FANCA, XYLB,
MGAT2, NSUN5P1, ANP32A, RPL39, EPB41, MLLT3, BUB1B, CTPS1, TERF1, SYNM, PUF60, RNPEPL1, EIF4EBP2, TDRD12, RREB1, SENP6, PPIL2, AMDHD2, ZBTB7C, IGHV1-69, ACTL7A, TJP3, TM7SF3, EHMT2, CYP7B1,
TRIM31, H3C11, FGFR4, P2RX5, ST8SIA2, CHFR, BCLAF1, REPS2, CDK11A, ANO1, OIP5, BRCC3, FUT9, SF3B3, IQGAP2, SNRPB, PSPC1, SLC25A5, LRP5, CDCA4, HDAC1, SLC25A23, GSK3A, EXOSC2, ABHD11,
ARVCF, MLNR, ABHD14A, DHX35, CDC42SE1, DUSP22, PKP2, FEN1, RPS24, UBAP2L, CDC25A, SCAF4, AQP7, FBXO9, H4C3, IKZF3, ANXA9, CAND2, RBM23, ABLIM1, PEX19, HMGB3, BICRAL, IBSP, ADGRG3,
ADCY1, GPR88, NUP153, MARCKSL1, CFL1, UBE2I, PCDHGA3, NUDT15, PBX1, CLEC16A, FGF3, JPT1, P2RY6, CNOT6, CDKAL1, PANK2, BRD1, FOXA1, PTGFR, RBBP4, CXCR3, MUS81, PTAFR, THOC6, CHMP4A,
STMN3, IL5, GABRB3, RAD51, SLC19A1, KSR1, JUP, ACAD8, GPR37L1, FCHSD2, E2F3, SPC25, ABO, EI24, MELTF, SUMO2, ZNF747, COQ4, ASCL2, GNAL, TONSL
